Organism: Rattus norvegicus
Source: miEAA, GO Annotations indirect mature

microRNAs (1):
rno-miR-378a-3p

microRNA set: positive regulation of pinocytosis (GO:0048549)
